# tail hypodermis

Organism: Brugia malayi
Source: WormBase anatomy annotations

hypodermis making up the tail.

Genes expressed here (1):
- Bma-dpy-18.2 (Uncharacterized protein): WBPaper00005678

Identifier: WBbt:0006978
Parent terms: is a hypodermis; part of tail
